chemical compound excretion: normal (farnesol)
Candida albicans SC5314, Candida Genome Database phenotype annotations

Parent terms: is a chemical compound excretion: normal

Genes whose perturbation gives this phenotype (3):
- DPP2 (phosphatidate phosphatase): null, homozygous diploid, classical genetics, minimal changes in farnesol accumulation over 72 h PMID:40919816
- DPP1 (Dpp1p): null, homozygous diploid, classical genetics, minimal changes in farnesol accumulation over 72 h PMID:40919816
- DPP3 (bifunctional diacylglycerol diphosphate phosphatase/phosphatidate phosphatase): null, homozygous diploid, classical genetics, minimal changes in farnesol accumulation over 72 h PMID:40919816
